# sinapate 1-glucosyltransferase activity

Organism: Arabidopsis thaliana
Source: Gene Ontology annotations
Aspect: molecular function
Evidence codes: EXP inferred from experiment; IDA direct assay; IEA electronic annotation; IMP mutant phenotype; ISS sequence or structural similarity

Catalysis of the reaction: UDP-glucose + sinapate = UDP + 1-sinapoyl-D-glucose.

Genes annotated directly (4):
- UGT84A3 (UDP-Glycosyltransferase superfamily protein): enables, EXP PMID:11042211; EXP PMID:11187886; IEA; ISS PMID:17217457
- UGT84A4 (UDP-Glycosyltransferase superfamily protein): enables, EXP PMID:11187886; IEA; ISS PMID:17217457
- UGT84A2 (UDP-Glycosyltransferase superfamily protein): enables, IDA PMID:11187886; IMP PMID:17217457; IEA
- UGT84A1 (UDP-Glycosyltransferase superfamily protein): enables, EXP PMID:11042211; EXP PMID:11187886; IEA; ISS PMID:17217457

Identifier: GO:0050284
Parent terms: is a UDP-glucosyltransferase activity
